Organism: Mus musculus
Source: miEAA, GO Annotations indirect mature

microRNAs (32):
- mmu-miR-93-5p
- mmu-miR-106a-5p
- mmu-miR-3969
- mmu-miR-20b-5p
- mmu-miR-541-5p
- mmu-miR-124-3p
- mmu-miR-106b-5p
- mmu-miR-1264-3p
- mmu-miR-324-3p
- mmu-miR-34b-5p
- mmu-miR-26a-5p
- mmu-miR-1897-5p
- mmu-miR-17-5p
- mmu-miR-669f-3p
- mmu-miR-136-5p
- mmu-miR-381-3p
- mmu-miR-466d-5p
- mmu-miR-20a-5p
- mmu-miR-466k
- mmu-miR-466i-5p
- mmu-miR-301b-3p
- mmu-miR-9-5p
- mmu-let-7b-5p
- mmu-miR-297a-5p
- mmu-miR-539-3p
- mmu-miR-149-5p
- mmu-miR-466l-5p
- mmu-miR-5101
- mmu-miR-875-3p
- mmu-miR-19b-3p
- mmu-miR-362-5p
- mmu-miR-5126

microRNA set: regulation of sodium ion transmembrane transport (GO:1902305)
